Organism: Homo sapiens
Source: DSigDB
Evidence: ChEMBL activity

Targets (4):
- EHMT2 (euchromatic histone lysine methyltransferase 2): Potency 22387.2 nM
- TSHR (thyroid stimulating hormone receptor): Potency 12589.3 nM
- CYP2C19 (cytochrome P450 family 2 subfamily C member 19): Potency 7943.3 nM; AC50 7943.28 nM
- CYP2C9 (cytochrome P450 family 2 subfamily C member 9): AC50 12589.2 nM; Potency 12589.3 nM

Compound: urapidil
